# exonuclease activity

Organism: Candida dubliniensis CD36
Source: Gene Ontology annotations
Aspect: molecular function
Evidence codes: IEA electronic annotation

Catalysis of the hydrolysis of ester linkages within nucleic acids by removing nucleotide residues from the 3' or 5' end.

Genes annotated directly: enables, IEA (5):
- CD36_06630 (uncharacterized protein)
- CD36_11640 (putative 3'-5' exonuclease)
- KEM1 (chromatin-binding exonuclease)
- RAT1 (ssRNA exonuclease)
- REX3 (RNA exonuclease)

Further genes annotated to more specific terms (10):
APN2, CCR4, CD36_06370, CD36_11570, CD36_29920, CD36_73050, EXO1, MRE11, POP2, RRP6

Identifier: GO:0004527
Parent terms: is a nuclease activity; is a hydrolase activity, acting on ester bonds
Child terms with annotated genes: phosphodiesterase I activity (1); DNA exonuclease activity (3); RNA exonuclease activity (6); 3'-5' exonuclease activity (5); 5'-3' exonuclease activity (3)
